Gene list: MP_ABNORMAL_VESTIBULAR_SACCULAR_MACULA_MORPHOLOGY
Species: Mus musculus
Database: MSigDB 2026.2.Mm, Mammalian Phenotype Ontology
Description: any structural anomaly of the oval neuroepithelial sensory receptor in the anterior wall of the saccule; hair cells of the neuroepithelium support the statoconial membrane and have terminal arborizations of vestibular nerve fibers around their bodies
Exact source: MP:0004330

Members (20):
Hmx3, Kcnj10, Grxcr1, Otog, Ush1g, Atf2, Hoxa1, Dlx5, Myo6, Atg4b, Slc26a4, Myo7a, Gbx2, Espn, Kcne1, Cdh23, Tmc1, Pcdh15, Tmie, Pax2
